Organism: Homo sapiens
Source: Gene Ontology annotations
Aspect: biological process
Evidence codes: IBA biological aspect of ancestor; IEA electronic annotation

Genes annotated directly (1):
- TNNT1 (troponin T1, slow skeletal type): involved in, IBA; IEA

GO term: slow-twitch skeletal muscle fiber contraction
A process in which force is generated within slow-twitch skeletal muscle tissue, resulting in a change in muscle geometry. Force generation involves a chemo-mechanical energy conversion step that is carried out by the actin/myosin complex activity, which generates force through ATP hydrolysis. The slow-twitch skeletal muscle is characterized by slow time parameters, low force development and resistance to fatigue.
Identifier: GO:0031444
Synonyms: slow-twitch skeletal muscle fibre contraction
Parent terms: is a twitch skeletal muscle contraction
